Set: EGR2 human
Species: Homo sapiens
Database: Enrichr library TRRUST Transcription Factors 2019
Set type: curated targets of a transcription factor
Resource: https://www.grnpedia.org/trrust/

Genes (9):
- GJB1 (gap junction protein beta 1)
- IGF2 (insulin like growth factor 2)
- IDO1 (indoleamine 2,3-dioxygenase 1)
- PTGS2 (prostaglandin-endoperoxide synthase 2)
- SCD5 (stearoyl-CoA desaturase 5)
- FASLG (Fas ligand)
- MPZ (myelin protein zero)
- LIF (LIF interleukin 6 family cytokine)
- IL6 (interleukin 6)
